Organism: Canis lupus familiaris
Source: Gene Ontology annotations
Aspect: biological process
Evidence codes: IBA biological aspect of ancestor; IEA electronic annotation; ISS sequence or structural similarity

Genes annotated directly (2):
- DUSP1 (dual specificity phosphatase 1): involved in, IBA; IEA
- DSG3 (desmoglein 3): involved in, IEA; ISS

Genes annotated directly: involved in, IEA (5):
DUSP10 CYLD DLG1 PTPN22 EZR

GO term: negative regulation of p38MAPK cascade
Any process that stops, prevents or reduces the frequency, rate or extent of p38MAPK cascade.
Identifier: GO:1903753
Synonyms: down regulation of p38 cascade; down regulation of p38 MAPK cascade; down regulation of p38MAPK cascade; down-regulation of p38 cascade; down-regulation of p38 MAPK cascade; down-regulation of p38MAPK cascade
Parent terms: is a negative regulation of MAPK cascade; is a regulation of p38MAPK cascade
Regulates: negatively regulates p38MAPK cascade
